Gene list: histone H3 acetylation (GO:0043966)
Species: Danio rerio
Database: FishEnrichr library GO Biological Process 2018
Set type: genes annotated to a Gene Ontology biological process

Genes (16):
taf6l, kat6a, taf9, taf12, brca2, elp4, kat7b, meaf6, kat6b, sgf29, myod1, pole4, kat7a, kat2a, tada1, tada3l
